Gene list: 500 genes down-regulated by SARS-CoV-2 in human Calu3 cells at 4h from GSE148729 untreated s1 polyA
Species: Homo sapiens
Database: Enrichr library COVID-19 Related Gene Sets 2021
Study: GSE148729
Set type: gene sets from coronavirus studies: infection signatures, host interactors and screen hits
Resource: https://maayanlab.cloud/covid19/

Genes (497):
ABCB1, ABHD4, ABTB1, ACE2, ACSF2, ACSS1, ADAM10, ADAM28, ADGRL2, AGO4, AGR2, AGT, AKR1C3, ALAD, ALCAM, ALPK1, AMOT, ANK3, ANLN, ANXA1, ANXA2, ANXA8, APAF1, APBB1IP, APLP2,
APOL1, APOL2, AR, ARHGAP11B, ARHGEF28, ARID4B, ARID5B, ARL14, ARL6IP5, ARMCX1, ARPP19, ASAH1, ASPM, ATAD2, ATF2, ATF7IP, ATG14, ATOSA, ATP13A4, ATP6V0E1, ATP6V1C1, AUH, B2M, BAAT, BCL6,
BDH2, BLNK, BMF, BRD8, BROX, BSDC1, BTG1, BUB1, C2CD5, CALCOCO1, CALR, CAPS, CARD6, CASP2, CAV1, CAV2, CCDC125, CCDC150, CCNB2, CCNG1, CCNG2, CD164, CD24, CD74, CDC25C,
CDC42SE2, CDCA8, CDK1, CDK19, CDKL5, CDKN2C, CEACAM6, CENPE, CENPF, CENPI, CEP55, CFB, CFI, CFL2, CFTR, CHD2, CHD6, CHST9, CHURC1-FNTB, CITED2, CLDN16, CLIP4, CLSTN3, COBLL1, COPA,
COX7C, COXFA4, CRBN, CREBRF, CRIP2, CRYZ, CTAGE15, CTDSP2, CTSS, CUL4B, CWF19L2, CXCL6, CYLD, CYP1B1, CYP2C18, CYP3A5, CYP4F12, CYTH3, DAAM1, DAPK1, DCAF11, DCAF6, DCAF8, DCDC2, DCUN1D1,
DDB2, DDX60, DEK, DEPDC1B, DLGAP5, DPP4, DPYSL2, DSC2, DSC3, DSG2, DSN1, DSP, DST, DTYMK, E2F1, ECT2, EEF1A1, EIF2AK2, ELF1, ELF3, ELP4, ELP6, ENSA, EPB41L2, EPG5,
ERBB3, ERBIN, EXO1, FAHD1, FAM107B, FAT4, FBXL20, FBXO2, FBXO33, FCGRT, FCHO2, FDCSP, FGF23, FGFR2, FNIP1, FNIP2, FOXO4, FUBP1, FXYD2, FZD2, GABARAPL1, GABRP, GAREM1, GBA1, GBP2,
GCNT4, GGT1, GIGYF1, GJB1, GLG1, GLIS3, GLUL, GMNN, GMPPA, GNS, GOLGA6L4, GOLPH3L, GPNMB, GPR107, GPRC5B, GPSM2, GRB7, GRN, GSTM1, GSTZ1, GULP1, HADHB, HAUS4, HBP1, HDAC5,
HDAC9, HECA, HERC6, HIP1R, HLA-B, HLA-C, HLA-DMA, HLA-DMB, HLA-DQB1, HLA-DRB1, HLA-DRB3, HLA-E, HMGB2, HMGB3, HMGCR, HMMR, HNF1B, HSD17B11, HSP90B1, IFI27, IFI35, IFI44L, IFI6, IFIT1, IFITM1,
IGF1R, IKZF2, IL1R1, INSIG2, IQCK, IQGAP3, ISG15, ITM2A, ITM2C, JMJD1C, KANSL1L, KIAA1217, KIF11, KIF14, KIF18A, KIF20B, KIF3C, KIFC1, KLC4, KLHDC2, KLHDC3, KLHDC7A, KLHL24, KRT23, LAMP3,
LAPTM4A, LCA5L, LCMT2, LEPROT, LGR4, LIMA1, LIPA, LMNB1, LMO4, LPAR6, LRRC31, LYZ, MACROD2, MAGED2, MAGT1, MAN1A1, MAP3K3, MARCKS, MAT2B, MCCC1, MCM2, MCU, MDGA1, MECOM, MEF2C,
METTL25, MGAM2, MICU1, MITF, MKI67, MLLT3, MMP7, MNS1, MOGAT1, MORF4L1, MPC2, MPV17, MTFR2, MTRF1, MTUS1, MUC20, MX1, MXD4, MXI1, MYDGF, MYH14, MYO6, NBR1, NCAPD2, NCAPG,
NCSTN, NDC80, NEK2, NEXN, NFIB, NHLRC3, NME1-NME2, NPAT, NR1D2, NTN4, NUCKS1, NUDT7, NUMA1, NUSAP1, NYNRIN, OAS1, OAS2, OCLN, ODAM, OS9, OXR1, PAIP2, PALM3, PALMD, PARP14,
PARP9, PBX1, PBXIP1, PCDHGB7, PCM1, PCMTD1, PDCD4, PDE5A, PDZK1IP1, PGRMC2, PIGK, PIGN, PIGR, PIK3C2G, PIK3IP1, PIK3R3, PIR, PJA2, PKIA, PLEKHA3, PLEKHA7, PLEKHB1, PLEKHM3, PLK4, PLSCR1,
PLSCR4, PNPLA8, PNRC1, POC1B-GALNT4, PPFIBP2, PPM1K, PPM1L, PPP1R3E, PPP2R3A, PRC1, PRR15L, PRR16, PRRG3, PSAP, PSEN1, PSMA2, PSMB8, PSME2, PSORS1C1, PTGR1, RAB27B, RAB43, RAB5B, RABGAP1L, RARB,
RB1CC1, RBM47, RFC4, RHOU, RICTOR, RMND5A, RNF103, RNF5, RPS6KA5, RPS9, RRM1, SAMD9, SAP30L, SAT1, SCIN, SDCBP, SECTM1, SEMA6A, SERINC1, SERINC5, SERPINA3, SERPING1, SESTD1, SGCE, SH3BGRL,
SHROOM3, SHTN1, SIRT2, SLC12A2, SLC2A12, SLC38A2, SLC40A1, SLC44A4, SLU7, SMC2, SMIM11B, SMIM14, SND1, SNRPG, SORBS2, SORT1, SPATS2L, SPDYE2, SPP1, SRP14, SSBP2, STAT1, STAT2, STMN1, STON1,
STYK1, SWAP70, SYNE2, SYT15, TACC1, TAPBP, TBC1D15, TBC1D9, TCAF1, TCEA3, TCF19, TCN1, TCP11L2, TENM3, TESK2, TFDP2, TFPI, TIAM2, TIMP2, TKFC, TM4SF4, TM7SF2, TMBIM6, TMED9, TMEM123,
TMEM139, TMEM245, TMEM47, TMEM50A, TMEM59, TMEM87A, TMSB4X, TMT1A, TNFRSF11B, TNFSF10, TNS3, TOP2A, TPP1, TRIM2, TRIM31, TRIM38, TRIQK, TSPAN8, TUBA1A, UBB, UBD, UBL3, UGT1A10, UGT2B7, ULK1,
VAMP8, VAV3, VPS41, VTCN1, WBP1, WDR19, WDR44, WDR48, WIPI2, WNT2B, XRN1, YPEL1, YPEL5, ZBTB20, ZBTB44, ZFYVE1, ZFYVE26, ZNF292, ZNF33A, ZNF519, ZNF608, ZNF738
